Gene list: Benign recurrent intrahepatic cholestasis 2
Species: Homo sapiens
Database: Enrichr library Rare Diseases AutoRIF ARCHS4 Predictions
Set type: genes associated with a disease
Resource: https://amp.pharm.mssm.edu/geneshot/

Genes (200):
CTNND1, F7, C6, TJP2, KNG1, CYP2D6, GBA3, SLC28A1, APOC4-APOC2, BAAT, SLC22A1, UGT2B10, PRAP1, ADH1C, MTND4P20, APOC1, ATRN, SEMA4G, C2orf72, SLC38A3, CREB3L3, ACSM5, SELENOP, SLC22A7, AGT,
AMBP, ST14, CP, C1S, FABP1, MTTP, PLG, NR1H4, HSD17B6, FMO5, ZDHHC5, F2, RRBP1, CFHR4, C8B, HNF4A, ORM2, MOGS, C4B_2, HPN, VTN, FTCD, APOA5, PLA2G12B, ENTPD8,
SERPINA1, ASGR2, SAA4, GLUD1, PCK2, CLRN3, ANG, RP11-407N17.3, AOX1, RP11-400G3.5, CYP4F2, SLCO1B1, C4B, KHK, F9, APOH, UGT2B4, NR1I2, UGT1A4, SLC2A2, P4HB, SLC39A5, PAH, ITIH4, DPYS,
HGFAC, ASL, CDC42BPB, VIL1, GPT, CYP4F12, LAMP1, TSPAN8, RNF128, C1orf115, RETSAT, ENTPD5, ORM1, APOB, HPD, CES2, PROC, AFM, APOC3, PCK1, SERPINA5, SERPINA3, SERPINA4, OTC, TMBIM1,
C3, IL13RA1, ALDOB, CYP2C18, SLC25A47, ACOX1, MLXIPL, SURF4, HGD, PC, CFH, SLC39A14, SERPINC1, SEC16B, SLC39A7, PRODH2, SLC17A4, ABCG8, ANGPTL3, ITIH3, ALB, C9, PTPRH, TDO2, ADH6,
FGB, FGG, AHSG, MOGAT2, EPHX1, INHBC, G6PC1, HPR, MYO5B, CPB2, PLXNB2, SEC61A1, AADAC, TM9SF3, MAT1A, GJB1, C2, SLC27A2, CERS2, AKR7A3, FGL1, FGA, HAO1, TF, HP,
F11, SERPIND1, C4A, AGXT, HPX, ACOX2, EPS8L2, MST1, NOMO1, ANXA4, C4BPA, C5, ALDH4A1, C8A, SERPINA7, NAT2, GLYCTK, A2M, CDHR2, F13B, MYO1D, A1CF, NFE2L1, MGAT4B, AKR1C4,
UGT2A3, ADH1A, PLCB3, SERPINF2, SLC5A9, CFB, MBL2, HDLBP, F5, MST1P2, CYP2J2, APOC2, CFI, ITIH1, GNA11, LRP5, ERBB3, CYP2C9, CYP2C8, ARG1, UGT2B7, H6PD, CFHR5, ITIH2, POR
